microRNA set: epidermal growth factor receptor signaling pathway (GO:0007173)
Species: Homo sapiens
Database: miEAA, GO Annotations indirect mature

microRNAs (800):
hsa-let-7a-5p, hsa-let-7b-5p, hsa-let-7c-5p, hsa-let-7e-5p, hsa-let-7i-5p, hsa-miR-1-3p, hsa-miR-1-5p, hsa-miR-100-5p, hsa-miR-101-3p, hsa-miR-101-5p, hsa-miR-103a-2-5p, hsa-miR-105-5p, hsa-miR-106a-5p, hsa-miR-106b-5p, hsa-miR-10a-5p, hsa-miR-10b-5p, hsa-miR-1178-3p, hsa-miR-1180-3p, hsa-miR-1183, hsa-miR-1200, hsa-miR-122-5p, hsa-miR-1224-3p, hsa-miR-1225-3p, hsa-miR-122b-5p, hsa-miR-1233-3p,
hsa-miR-1236-3p, hsa-miR-1236-5p, hsa-miR-1237-3p, hsa-miR-124-3p, hsa-miR-1245b-3p, hsa-miR-1247-5p, hsa-miR-1248, hsa-miR-1255a, hsa-miR-1255b-5p, hsa-miR-125a-3p, hsa-miR-125a-5p, hsa-miR-125b-5p, hsa-miR-126-3p, hsa-miR-1260a, hsa-miR-1260b, hsa-miR-1266-3p, hsa-miR-127-5p, hsa-miR-1272, hsa-miR-1273h-5p, hsa-miR-1277-5p, hsa-miR-128-3p, hsa-miR-1281, hsa-miR-1285-5p, hsa-miR-129-5p, hsa-miR-1297,
hsa-miR-1298-5p, hsa-miR-1303, hsa-miR-1304-5p, hsa-miR-1306-5p, hsa-miR-130a-3p, hsa-miR-130a-5p, hsa-miR-130b-3p, hsa-miR-130b-5p, hsa-miR-132-3p, hsa-miR-1323, hsa-miR-133a-3p, hsa-miR-133a-5p, hsa-miR-133b, hsa-miR-135a-3p, hsa-miR-135a-5p, hsa-miR-136-3p, hsa-miR-136-5p, hsa-miR-137-3p, hsa-miR-138-5p, hsa-miR-139-3p, hsa-miR-139-5p, hsa-miR-140-5p, hsa-miR-141-3p, hsa-miR-142-3p, hsa-miR-143-3p,
hsa-miR-144-3p, hsa-miR-145-3p, hsa-miR-145-5p, hsa-miR-1468-3p, hsa-miR-146a-5p, hsa-miR-146b-5p, hsa-miR-148a-5p, hsa-miR-148b-3p, hsa-miR-149-3p, hsa-miR-149-5p, hsa-miR-150-5p, hsa-miR-152-3p, hsa-miR-1539, hsa-miR-155-3p, hsa-miR-155-5p, hsa-miR-15a-5p, hsa-miR-15b-5p, hsa-miR-16-2-3p, hsa-miR-16-5p, hsa-miR-17-5p, hsa-miR-181a-5p, hsa-miR-181b-5p, hsa-miR-181c-5p, hsa-miR-181d-5p, hsa-miR-182-5p,
hsa-miR-1827, hsa-miR-183-5p, hsa-miR-184, hsa-miR-185-3p, hsa-miR-185-5p, hsa-miR-186-3p, hsa-miR-186-5p, hsa-miR-188-3p, hsa-miR-188-5p, hsa-miR-18a-3p, hsa-miR-1908-5p, hsa-miR-190a-3p, hsa-miR-191-5p, hsa-miR-1910-3p, hsa-miR-1913, hsa-miR-1914-3p, hsa-miR-192-3p, hsa-miR-192-5p, hsa-miR-193a-3p, hsa-miR-193b-3p, hsa-miR-194-5p, hsa-miR-195-3p, hsa-miR-195-5p, hsa-miR-196b-3p, hsa-miR-196b-5p,
hsa-miR-1972, hsa-miR-1976, hsa-miR-199a-3p, hsa-miR-199a-5p, hsa-miR-19a-3p, hsa-miR-19b-3p, hsa-miR-200a-3p, hsa-miR-200b-3p, hsa-miR-200c-3p, hsa-miR-203a-3p, hsa-miR-203b-3p, hsa-miR-204-5p, hsa-miR-205-5p, hsa-miR-2054, hsa-miR-206, hsa-miR-20a-5p, hsa-miR-20b-5p, hsa-miR-21-5p, hsa-miR-211-5p, hsa-miR-2116-3p, hsa-miR-2117, hsa-miR-212-5p, hsa-miR-215-5p, hsa-miR-216a-3p, hsa-miR-216a-5p,
hsa-miR-217-5p, hsa-miR-218-1-3p, hsa-miR-218-5p, hsa-miR-219a-1-3p, hsa-miR-219a-5p, hsa-miR-22-3p, hsa-miR-221-3p, hsa-miR-221-5p, hsa-miR-222-5p, hsa-miR-223-5p, hsa-miR-224-3p, hsa-miR-2276-5p, hsa-miR-2355-3p, hsa-miR-23a-3p, hsa-miR-23b-3p, hsa-miR-23c, hsa-miR-24-3p, hsa-miR-2467-3p, hsa-miR-2467-5p, hsa-miR-26a-5p, hsa-miR-26b-5p, hsa-miR-27a-3p, hsa-miR-27a-5p, hsa-miR-27b-3p, hsa-miR-2861,
hsa-miR-298, hsa-miR-29a-3p, hsa-miR-29a-5p, hsa-miR-29b-1-5p, hsa-miR-29b-3p, hsa-miR-29c-3p, hsa-miR-301a-3p, hsa-miR-301b-3p, hsa-miR-302a-3p, hsa-miR-302b-3p, hsa-miR-302b-5p, hsa-miR-302c-3p, hsa-miR-302c-5p, hsa-miR-302d-3p, hsa-miR-302d-5p, hsa-miR-302e, hsa-miR-302f, hsa-miR-3064-5p, hsa-miR-3065-5p, hsa-miR-3074-3p, hsa-miR-30a-3p, hsa-miR-30a-5p, hsa-miR-30b-3p, hsa-miR-30b-5p, hsa-miR-30c-1-3p,
hsa-miR-30c-2-3p, hsa-miR-30c-5p, hsa-miR-30d-3p, hsa-miR-30d-5p, hsa-miR-30e-3p, hsa-miR-30e-5p, hsa-miR-31-5p, hsa-miR-3120-3p, hsa-miR-3121-5p, hsa-miR-3122, hsa-miR-3124-3p, hsa-miR-3126-5p, hsa-miR-3136-3p, hsa-miR-3140-5p, hsa-miR-3143, hsa-miR-3148, hsa-miR-3150b-3p, hsa-miR-3153, hsa-miR-3155a, hsa-miR-3155b, hsa-miR-3157-5p, hsa-miR-3158-5p, hsa-miR-3161, hsa-miR-3173-3p, hsa-miR-3177-5p,
hsa-miR-3180-5p, hsa-miR-3188, hsa-miR-3189-3p, hsa-miR-3191-5p, hsa-miR-3192-5p, hsa-miR-3193, hsa-miR-3194-3p, hsa-miR-32-5p, hsa-miR-320a-3p, hsa-miR-323a-3p, hsa-miR-324-3p, hsa-miR-326, hsa-miR-328-3p, hsa-miR-329-3p, hsa-miR-329-5p, hsa-miR-330-5p, hsa-miR-331-3p, hsa-miR-335-3p, hsa-miR-335-5p, hsa-miR-337-5p, hsa-miR-338-3p, hsa-miR-338-5p, hsa-miR-33a-5p, hsa-miR-33b-5p, hsa-miR-340-5p,
hsa-miR-342-3p, hsa-miR-345-3p, hsa-miR-346, hsa-miR-34a-5p, hsa-miR-34b-3p, hsa-miR-3606-3p, hsa-miR-361-5p, hsa-miR-3611, hsa-miR-3612, hsa-miR-3613-3p, hsa-miR-3614-5p, hsa-miR-3616-5p, hsa-miR-3619-3p, hsa-miR-362-3p, hsa-miR-3620-3p, hsa-miR-3622b-5p, hsa-miR-3650, hsa-miR-3652, hsa-miR-365a-3p, hsa-miR-365b-3p, hsa-miR-3663-3p, hsa-miR-3665, hsa-miR-3666, hsa-miR-3672, hsa-miR-3675-3p,
hsa-miR-3680-3p, hsa-miR-3681-3p, hsa-miR-3682-3p, hsa-miR-3685, hsa-miR-3689a-3p, hsa-miR-3689b-3p, hsa-miR-3689c, hsa-miR-3689d, hsa-miR-369-3p, hsa-miR-3690, hsa-miR-3691-3p, hsa-miR-3714, hsa-miR-371a-5p, hsa-miR-371b-5p, hsa-miR-372-3p, hsa-miR-372-5p, hsa-miR-373-3p, hsa-miR-373-5p, hsa-miR-374a-3p, hsa-miR-374b-3p, hsa-miR-374b-5p, hsa-miR-375-3p, hsa-miR-376a-3p, hsa-miR-376b-3p, hsa-miR-376c-3p,
hsa-miR-377-5p, hsa-miR-378a-3p, hsa-miR-378a-5p, hsa-miR-378b, hsa-miR-378c, hsa-miR-378d, hsa-miR-378e, hsa-miR-378f, hsa-miR-378h, hsa-miR-378i, hsa-miR-379-5p, hsa-miR-382-3p, hsa-miR-383-3p, hsa-miR-384, hsa-miR-3910, hsa-miR-3912-5p, hsa-miR-3913-5p, hsa-miR-3915, hsa-miR-3919, hsa-miR-3923, hsa-miR-3928-3p, hsa-miR-3929, hsa-miR-3934-5p, hsa-miR-3937, hsa-miR-3942-3p,
hsa-miR-3945, hsa-miR-3975, hsa-miR-3977, hsa-miR-3978, hsa-miR-409-3p, hsa-miR-411-5p, hsa-miR-412-3p, hsa-miR-421, hsa-miR-422a, hsa-miR-423-5p, hsa-miR-424-5p, hsa-miR-4253, hsa-miR-4254, hsa-miR-4257, hsa-miR-4261, hsa-miR-4262, hsa-miR-4269, hsa-miR-4275, hsa-miR-4277, hsa-miR-4281, hsa-miR-4282, hsa-miR-4284, hsa-miR-4287, hsa-miR-4288, hsa-miR-429,
hsa-miR-4295, hsa-miR-4307, hsa-miR-4312, hsa-miR-4324, hsa-miR-4325, hsa-miR-4327, hsa-miR-433-3p, hsa-miR-433-5p, hsa-miR-4418, hsa-miR-4422, hsa-miR-4424, hsa-miR-4430, hsa-miR-4433a-3p, hsa-miR-4433b-3p, hsa-miR-4436a, hsa-miR-4437, hsa-miR-4438, hsa-miR-4452, hsa-miR-4454, hsa-miR-4455, hsa-miR-4465, hsa-miR-4471, hsa-miR-4477a, hsa-miR-4478, hsa-miR-4486,
hsa-miR-4493, hsa-miR-4495, hsa-miR-4497, hsa-miR-449b-3p, hsa-miR-4505, hsa-miR-450a-1-3p, hsa-miR-450b-5p, hsa-miR-4510, hsa-miR-4514, hsa-miR-4519, hsa-miR-451a, hsa-miR-451b, hsa-miR-452-3p, hsa-miR-4524a-3p, hsa-miR-4524a-5p, hsa-miR-4524b-3p, hsa-miR-4524b-5p, hsa-miR-4527, hsa-miR-4528, hsa-miR-4537, hsa-miR-4539, hsa-miR-454-3p, hsa-miR-455-3p, hsa-miR-4632-3p, hsa-miR-4635,
hsa-miR-4638-3p, hsa-miR-4639-5p, hsa-miR-4641, hsa-miR-4642, hsa-miR-4643, hsa-miR-4646-3p, hsa-miR-4649-3p, hsa-miR-4649-5p, hsa-miR-4653-3p, hsa-miR-4659a-3p, hsa-miR-4659b-3p, hsa-miR-466, hsa-miR-4662a-3p, hsa-miR-4664-3p, hsa-miR-4668-5p, hsa-miR-4670-5p, hsa-miR-4674, hsa-miR-4680-3p, hsa-miR-4680-5p, hsa-miR-4684-5p, hsa-miR-4685-3p, hsa-miR-4689, hsa-miR-4691-3p, hsa-miR-4691-5p, hsa-miR-4692,
hsa-miR-4693-3p, hsa-miR-4694-3p, hsa-miR-4695-3p, hsa-miR-4695-5p, hsa-miR-4698, hsa-miR-4700-3p, hsa-miR-4704-3p, hsa-miR-4706, hsa-miR-4709-5p, hsa-miR-4713-5p, hsa-miR-4715-5p, hsa-miR-4717-3p, hsa-miR-4717-5p, hsa-miR-4719, hsa-miR-4722-5p, hsa-miR-4724-5p, hsa-miR-4725-5p, hsa-miR-4727-5p, hsa-miR-4728-5p, hsa-miR-4731-3p, hsa-miR-4733-5p, hsa-miR-4734, hsa-miR-4735-5p, hsa-miR-4736, hsa-miR-4742-3p,
hsa-miR-4743-5p, hsa-miR-4747-5p, hsa-miR-4749-5p, hsa-miR-4753-3p, hsa-miR-4756-3p, hsa-miR-4757-3p, hsa-miR-4757-5p, hsa-miR-4768-3p, hsa-miR-4768-5p, hsa-miR-4769-3p, hsa-miR-4775, hsa-miR-4778-3p, hsa-miR-4779, hsa-miR-4784, hsa-miR-4786-5p, hsa-miR-4789-3p, hsa-miR-4789-5p, hsa-miR-4793-3p, hsa-miR-4793-5p, hsa-miR-4795-5p, hsa-miR-4797-5p, hsa-miR-4801, hsa-miR-483-3p, hsa-miR-484, hsa-miR-485-5p,
hsa-miR-486-3p, hsa-miR-486-5p, hsa-miR-488-3p, hsa-miR-489-3p, hsa-miR-490-3p, hsa-miR-490-5p, hsa-miR-491-5p, hsa-miR-493-5p, hsa-miR-494-3p, hsa-miR-495-3p, hsa-miR-496, hsa-miR-497-5p, hsa-miR-5000-3p, hsa-miR-5000-5p, hsa-miR-5001-3p, hsa-miR-5002-3p, hsa-miR-5010-3p, hsa-miR-5011-5p, hsa-miR-504-5p, hsa-miR-505-3p, hsa-miR-505-5p, hsa-miR-506-3p, hsa-miR-506-5p, hsa-miR-507, hsa-miR-508-5p,
hsa-miR-5089-3p, hsa-miR-509-3-5p, hsa-miR-509-3p, hsa-miR-509-5p, hsa-miR-5090, hsa-miR-512-3p, hsa-miR-512-5p, hsa-miR-513a-3p, hsa-miR-513b-5p, hsa-miR-513c-3p, hsa-miR-515-5p, hsa-miR-516b-5p, hsa-miR-517a-3p, hsa-miR-517c-3p, hsa-miR-518a-5p, hsa-miR-518c-5p, hsa-miR-5192, hsa-miR-5195-3p, hsa-miR-5196-3p, hsa-miR-5196-5p, hsa-miR-5197-3p, hsa-miR-519a-3p, hsa-miR-519b-3p, hsa-miR-519c-3p, hsa-miR-519d-3p,
hsa-miR-519d-5p, hsa-miR-519e-5p, hsa-miR-520a-3p, hsa-miR-520a-5p, hsa-miR-520b-3p, hsa-miR-520c-3p, hsa-miR-520d-3p, hsa-miR-520e-3p, hsa-miR-520g-3p, hsa-miR-520h, hsa-miR-522-3p, hsa-miR-524-5p, hsa-miR-525-5p, hsa-miR-526b-3p, hsa-miR-526b-5p, hsa-miR-532-3p, hsa-miR-532-5p, hsa-miR-541-5p, hsa-miR-542-3p, hsa-miR-542-5p, hsa-miR-543, hsa-miR-544a, hsa-miR-544b, hsa-miR-545-3p, hsa-miR-548aa,
hsa-miR-548ac, hsa-miR-548ae-3p, hsa-miR-548ah-3p, hsa-miR-548aj-3p, hsa-miR-548aj-5p, hsa-miR-548am-3p, hsa-miR-548an, hsa-miR-548ap-3p, hsa-miR-548aq-3p, hsa-miR-548aw, hsa-miR-548az-5p, hsa-miR-548bb-3p, hsa-miR-548d-3p, hsa-miR-548f-5p, hsa-miR-548g-5p, hsa-miR-548h-3p, hsa-miR-548j-3p, hsa-miR-548o-3p, hsa-miR-548t-3p, hsa-miR-548t-5p, hsa-miR-548v, hsa-miR-548x-3p, hsa-miR-548x-5p, hsa-miR-548z, hsa-miR-552-5p,
hsa-miR-557, hsa-miR-5571-5p, hsa-miR-558, hsa-miR-5580-5p, hsa-miR-5582-5p, hsa-miR-5584-3p, hsa-miR-5584-5p, hsa-miR-5586-3p, hsa-miR-5589-3p, hsa-miR-5682, hsa-miR-5683, hsa-miR-5688, hsa-miR-5691, hsa-miR-5692a, hsa-miR-5692b, hsa-miR-5692c, hsa-miR-5695, hsa-miR-5697, hsa-miR-5707, hsa-miR-571, hsa-miR-573, hsa-miR-574-3p, hsa-miR-574-5p, hsa-miR-576-5p, hsa-miR-5787,
hsa-miR-579-3p, hsa-miR-580-5p, hsa-miR-583, hsa-miR-584-3p, hsa-miR-585-5p, hsa-miR-590-5p, hsa-miR-592, hsa-miR-599, hsa-miR-605-3p, hsa-miR-6077, hsa-miR-6081, hsa-miR-6086, hsa-miR-6089, hsa-miR-6124, hsa-miR-6126, hsa-miR-6127, hsa-miR-6129, hsa-miR-6130, hsa-miR-6133, hsa-miR-6134, hsa-miR-616-5p, hsa-miR-6165, hsa-miR-618, hsa-miR-624-5p, hsa-miR-625-3p,
hsa-miR-629-3p, hsa-miR-632, hsa-miR-633, hsa-miR-635, hsa-miR-637, hsa-miR-642a-5p, hsa-miR-648, hsa-miR-649, hsa-miR-6499-3p, hsa-miR-650, hsa-miR-6500-3p, hsa-miR-6501-3p, hsa-miR-6503-3p, hsa-miR-6503-5p, hsa-miR-6504-3p, hsa-miR-6504-5p, hsa-miR-651-3p, hsa-miR-6511a-5p, hsa-miR-6512-3p, hsa-miR-6513-5p, hsa-miR-6515-3p, hsa-miR-6516-5p, hsa-miR-654-3p, hsa-miR-656-3p, hsa-miR-660-3p,
hsa-miR-661, hsa-miR-663a, hsa-miR-665, hsa-miR-670-3p, hsa-miR-6715a-3p, hsa-miR-6715b-3p, hsa-miR-6715b-5p, hsa-miR-6720-5p, hsa-miR-6722-5p, hsa-miR-6729-3p, hsa-miR-6729-5p, hsa-miR-6731-3p, hsa-miR-6733-5p, hsa-miR-6738-3p, hsa-miR-6739-5p, hsa-miR-6740-3p, hsa-miR-6744-3p, hsa-miR-675-5p, hsa-miR-6750-5p, hsa-miR-6754-3p, hsa-miR-6757-5p, hsa-miR-6764-3p, hsa-miR-6765-5p, hsa-miR-6768-5p, hsa-miR-6774-5p,
hsa-miR-6775-5p, hsa-miR-6777-3p, hsa-miR-6777-5p, hsa-miR-6778-3p, hsa-miR-6779-5p, hsa-miR-6780a-3p, hsa-miR-6780a-5p, hsa-miR-6783-5p, hsa-miR-6784-5p, hsa-miR-6785-5p, hsa-miR-6787-5p, hsa-miR-6788-5p, hsa-miR-6790-3p, hsa-miR-6791-3p, hsa-miR-6792-3p, hsa-miR-6793-3p, hsa-miR-6799-5p, hsa-miR-6805-3p, hsa-miR-6807-3p, hsa-miR-6807-5p, hsa-miR-6808-5p, hsa-miR-6809-3p, hsa-miR-6813-3p, hsa-miR-6814-5p, hsa-miR-6817-3p,
hsa-miR-6817-5p, hsa-miR-6818-5p, hsa-miR-6819-3p, hsa-miR-6821-3p, hsa-miR-6822-5p, hsa-miR-6824-3p, hsa-miR-6826-5p, hsa-miR-6827-5p, hsa-miR-6829-3p, hsa-miR-6832-3p, hsa-miR-6833-3p, hsa-miR-6834-3p, hsa-miR-6834-5p, hsa-miR-6835-3p, hsa-miR-6837-3p, hsa-miR-6838-5p, hsa-miR-6840-3p, hsa-miR-6842-3p, hsa-miR-6843-3p, hsa-miR-6844, hsa-miR-6845-3p, hsa-miR-6846-3p, hsa-miR-6848-3p, hsa-miR-6849-3p, hsa-miR-6851-5p,
hsa-miR-6859-3p, hsa-miR-6862-5p, hsa-miR-6864-3p, hsa-miR-6866-3p, hsa-miR-6867-3p, hsa-miR-6867-5p, hsa-miR-6868-3p, hsa-miR-6870-3p, hsa-miR-6871-3p, hsa-miR-6873-3p, hsa-miR-6875-3p, hsa-miR-6875-5p, hsa-miR-6877-3p, hsa-miR-6878-3p, hsa-miR-6880-5p, hsa-miR-6882-5p, hsa-miR-6883-5p, hsa-miR-6884-3p, hsa-miR-6884-5p, hsa-miR-6885-3p, hsa-miR-6891-5p, hsa-miR-6892-3p, hsa-miR-6893-5p, hsa-miR-6894-5p, hsa-miR-7-1-3p,
hsa-miR-7-5p, hsa-miR-708-5p, hsa-miR-7106-5p, hsa-miR-7110-3p, hsa-miR-7152-3p, hsa-miR-7154-3p, hsa-miR-7154-5p, hsa-miR-7155-3p, hsa-miR-7158-3p, hsa-miR-7159-3p, hsa-miR-7159-5p, hsa-miR-7160-5p, hsa-miR-744-3p, hsa-miR-744-5p, hsa-miR-759, hsa-miR-760, hsa-miR-764, hsa-miR-765, hsa-miR-766-3p, hsa-miR-766-5p, hsa-miR-769-5p, hsa-miR-7703, hsa-miR-7847-3p, hsa-miR-7851-3p, hsa-miR-7853-5p,
hsa-miR-7973, hsa-miR-7977, hsa-miR-8059, hsa-miR-8065, hsa-miR-8068, hsa-miR-8073, hsa-miR-8081, hsa-miR-8084, hsa-miR-8485, hsa-miR-873-3p, hsa-miR-875-5p, hsa-miR-877-3p, hsa-miR-877-5p, hsa-miR-885-5p, hsa-miR-887-5p, hsa-miR-92a-3p, hsa-miR-92b-3p, hsa-miR-93-5p, hsa-miR-939-3p, hsa-miR-940, hsa-miR-942-5p, hsa-miR-9500, hsa-miR-96-3p, hsa-miR-98-5p, hsa-miR-99a-5p
